Gene set: pterigoid muscle trigeminal motor cell group
Species: Mus musculus
Database: Enrichr library Allen Brain Atlas
Set type: genes expressed above or below the brain average in a brain structure
Resource: http://www.brain-map.org/

Up-regulated or higher (301):
Atp5mf, H1f6, Cdx4, Evpl, Mipol1, C1ORF116, Pard3b, Rnd3, Entpd2, Pms2, Mtap, Edil3, Rpgrip1l, Tmem207, Itgbl1, Pstpip1, Paqr7, Abca1, Cst8, Bltp3a, Itpr2, Syde1, Mvk, Mtf2, Ramac,
Ankrd35, Ncoa7, Tal2, SERPINA3, Ano4, S100b, Top1mt, Capn1, Ppig, Spem1, Stx18, Pars2, Rxfp2, Dhrs1, Col5a3, Pfdn4, Tubb1, Cacybp, ZNF274, Tsks, C9ORF171, Gsc, Usp32, Acly, Mcam,
Pkn3, Ptov1, Itpr3, Vasp, Snip1, Layn, Clic3, Hspb8, Itm2a, Itga3, Trex2, Mrpl21, Tyw1, Scamp2, Peli3, Esrp2, Ppl, Helq, Abcc10, Kcnrg, Slc22a12, Rcl1, Lipa, Odad3, Cmc1,
Rhbdd3, Uts2, Slc10a4, Mocs3, Slc28a1, Hddc2, Xk, Slc41a2, Ipo11, Ace2, Parva, Khk, Sem1, Spr, Cd151, Esyt1, Ptf1a, Glyat, Zcchc24, Kctd10, Entpd3, Irx3, Hesx1, KIAA1919, Gys1,
Lrrc14, Med21, Adamts14, Sdf2, Hibch, Tbc1d5, Slc25a30, Triap1, Itga9, Cdk1, Asb17, Phtf1, Klkb1, Ddx19b, Msn, Cdh7, Smc1a, C1ORF158, Dmrt3, Eif1ad, Pfdn1, Fhip2a, Eci2, Prom2, Ube2g2,
Cisd3, Itgb1bp2, Sync, P2rx6, Slc5a7, Jak1, Ap1g2, Shcbp1, Cidec, Tinf2, Nif3l1, Cdkn3, Nherf2, Adra1a, Anxa4, Tmprss12, Abca9, ZNF420, Gigyf2, Adipor1, Foxa2, Vars1, Pcyt1a, Dusp22, Ganc,
Dcaf5, Shisa4, Gal3st1, Ncf1, Pear1, Tpp2, Fgf23, Pacrg, Tmem86b, Sarm1, Kcnj14, Calcb, Adam19, Bcas1, Dck, Lcorl, Ccr4, Ano7, Nhs, Arl16, Irag1, Cops3, Hars1, Ripk1, Dffa,
M6pr, Timm8a1, Rbak, Slc35f2, Nipbl, Trhr, Star, C18ORF8, Gbe1, Galc, She, Cast, ZNF449, Wdr59, Spaca4, Polm, Fbxw10, TSSK1B, FLJ22184, Igsf10, C16ORF72, Tmem126b, Gpr68, C7ORF49, Rps6kb1,
Cd55, Plau, Tmem185a, Cda, Bms1, Aqp9, Ano6, Anxa9, Smc6, Mvd, Psmb2, Cpvl, Atr, Tdrd9, Gp1ba, Cfl2, Pafah1b3, Capn2, Cyb5r1, Nectin4, C2cd2, Ttk, Lgals1, Cthrc1, TPD52L3,
Vezf1, Fam8a1, Lyzl6, Rbpjl, Cdhr5, Atg5, Tmem150b, C9ORF89, Hif1an, Tcf15, Dmp1, Chodl, Mutyh, Thrsp, Palld, Lnx1, Bbs7, Rel, Cdhr2, Rnaseh2c, Slc18a3, Ccr9, Scrn2, Airim, Myom2,
Pgf, Ccr3, Ttn, LOC102723545, Prdx2, Tfeb, Bcl2, Commd9, Ccr5, Gimap1-gimap5, Agbl3, Trim42, Ufd1, Pfn3, Zc3hc1, Dqx1, St6galnac1, Gsr, Il1rl1, Zbtb8os, Gtf2b, Stk32a, Ninj1, S100a10, Nog,
Ano10, Tspan12, C17ORF62, Apobr, Tmem121, Pcnx3, Fermt3, Golt1a, Scamp1, C3ORF33, Ccdc154, Tsen15, Crygs, Syt3, Tacr1, Fbxl18, Pdgfd, Pappa, Elavl1, Gss, Polg2, Hspb1, Tmem43, Gzmk, Ighmbp2,
Tnfsf13b

Down-regulated or lower (300):
1700024G13Rik Abcb4 Acot1 Acrv1 Actn2 Acvr2a Adam17 Afp Agr2 Agr3 Aicda Alg3 Alg9 Ano2 Apobec4 Arsk Asb2 Baiap2l2 Bex4 Bpifa1 Bpifa3 Bsx C11ORF91 C11ORF96 C12ORF56
C12ORF60 C14ORF119 C17ORF104 C1ORF106 C1ORF189 C1ORF50 C1qb C1qtnf2 C3ORF52 C4ORF22 C8ORF74 C9ORF9 Cabyr Calr3 Cav3 CCDC169-SOHLH2 Ccdc27 Ccdc63 Ccne2 Cct6b Cd46 Cel Cideb Cimap1a Cimip2b
Clcc1 Clcnkb Cndp1 Cntnap3 Col22a1 Col8a2 Cpne2 Crygb Crym CSHL1 Cul7 Cwc15 CXORF66 Cyp17a1 Cys1 Cysltr2 D2hgdh Dapl1 Ddx3y Dennd10 Dnajb13 Dnajc5b Dppa2 Dpy19l2 Drc11
Dynlt5 Efcab6 Engase Eno4 Ephx3 Eps8l3 Ercc6l Exoc6 Fam81b Fancb Fbxo17 Fbxw4 Fgd5 Fgf16 Foxa1 Foxg1 Foxl1 Frmpd2 Fshr Gemin4 Gfra3 Glce Gpr142 Gpr19 Gpx8
Gstm1 Gsx1 Hacd4 Hoxb3 Hspa12b Id2 Ifne Igsf6 Il17f Il20 Il7r Iqcf1 Irf7 Itga1 Itgae Itgam Kcnh3 Kcnk7 KIAA1751 KIAA1804 KIF4A Klk4 Klrb1 Knl1 Krcc1
Krt40 Krtcap3 Lama4 Las1l Lcn9 Lefty2 Lgsn Lhfpl1 Lif Lingo2 LOC100132146 LOC102723899 Lrrc30 Lrrc8d Lrrk2 Ltf Lypd6 Lysmd3 Mageb5 Mapk4 Mboat1 Mcm2 Med1 Mei1 Mesp2
Mfsd2b Mgam Mkrn1 Mycbp Myl12b Myl2 Myod1 Nccrp1 Ncf2 Ndc80 Nfkbil1 Nfya Nlrc4 Noto Nr2f2 Nudt6 Nupr1 Nxph2 Odad2 Odam Oit3 Omp OR1I1 Or2t1 Or2v2
Or4d5 Or4k1 Or4k5 Or4m1 Or51i2 Or5a1 Or6a2 Or6k2 Or8d4 Osbpl1a Osgep Pabpc5 Pard6g Pcca Pcdhac1 Pcdhga4 Pcdhga7 Pck2 Pdp2 Pebp4 Pfn4 Pheta2 Plcb3 Pnrc2 Pof1b
Ppef1 Prkaa2 Prkg2 Prph2 Prr9 Psmb10 Ptprm Pus3 Rad9b Rbm39 Rbm44 Rbpms Rfx6 Rgsl1 Ripor3 Rnase12 Rnf169 Rnf2 Rpl30 Rras2 Rtp2 Scarf2 Sema4c Senp1 Sestd1
Sgsm2 Sh2d1a Sh2d6 Shisa2 Slc10a1 Slc12a1 Slc13a2 Slc16a3 Slc16a7 Slc1a3 Slc25a18 Slc25a47 Slc26a3 Slc35f1 Slc39a6 Slc6a3 SLCO1B3 SLCO6A1 Slurp1 Smad2 Snap29 Spmap2l Spns3 Srpx Stag3
Sulf1 Syce3 Taar9 Tas2r142-ps5 Tbc1d21 Tcp11l2 Thsd1 Thsd4 Tinagl1 Tlr1 Tlr9 Tm9sf1 TMEM110-MUSTN1 Tmem119 Tmem164 Tmem236 Tmem239 Tmem47 Tmem53 Tmem95 Tnfaip8 Tnfaip8l1 Tnfrsf8 Tnfsf18 Toe1
Tom1 Trem1 Trim27 Trim55 Trip13 Trp53rkb Trp73 Ttll10 Ttll3 Ugt2a2 Ugt2b5 Unc5d Ung Unk Usp18 Usp43 Usp50 Xbp1 Xkr5 Xrcc2 Ydjc Zcwpw1 Zfp354a Zfp667 ZNF384
